Organism: Homo sapiens
Source: CellMarker 2.0
Tissue: Blood
Condition: normal

Marker genes (3):
- CD19 (CD19 molecule): experiment (PMID 35185925)
- CD27 (CD27 molecule): experiment (PMID 32954948)
- HLADR: experiment (PMID 35185925)

Cell type: Activated B cell, Blood
Cell Ontology: CL:0000236
Papers: An atlas of immune cell exhaustion in HIV-infected individuals revealed by single-cell transcriptomics. Emerging microbes & infections 2020 (PMID 32954948) | High Interferon Signature Leads to Increased STAT1/3/5 Phosphorylation in PBMCs From SLE Patients by Single Cell Mass Cytometry. Frontiers in immunology 2022 (PMID 35185925)
